# MP0008872 abnormal physiological respon

Organism: Mus musculus
Source: Enrichr library MGI Mammalian Phenotype Level 3
Set type: genes associated with a phenotype

Genes (376):
A4galt, Abcb1a, Abcc1, Abcg2, Ace, Ache, Adamts13, Adh5, Adora2a, Adora2b, Adrb1, Adrb3, Agtr1a, Agtr2, Ahr, Aifm1, Akt3, Als2, Ank2, Apc, Apod, Aqp4, Arhgef1, Arnt, Asic3,
Atf6, Atg4c, Atg5, Atp1b1, Rad54l, Bag6, Bak1, Bche, Bcl2l11, Bdkrb1, Best2, Bin1, Blmh, Brca1, Bub1, Bub3, Cacna1a, Hpca, Cacna1e, Cpb2, Casp12, Casp3, Cast, Cat, Cav1, Cckbr,
Ccl2, Ccl21a, Ccr2, Ccr7, Cd19, Cd1d1, Cd226, Cd34, Cdkn1a, Cdkn1b, Cdkn2a, cdm, Ceacam1, Cebpa, Cebpb, Cftr, Chek2, Chfr, Chordc1, Chrm2, Chrna2, Clcn1, Clock, Cnr1, Cpa3,
Cradd, Csf1, Cth, Ctpr1, Cx3cl1, Cx3cr1, Cxcl16, Cyld, Cyp1a1, Cyp1a2, Cyp1b1, Cyp2e1, Cyp3a13, Dab2ip, Dclre1a, Dffa, Dmd, Dnah11, Dnai7, Dnase1, Dock2, Drd1, Drd2, Drd3, Eef2k,
Egln3, Egr1, Eif2ak3, Elane, Epha2, Ercc1, Ercc2, Ereg, Errfi1, Esr1, Esr2, Etv6, F2rl1, Fah, Faim, Fastk, Ffar2, Fgf21, Fgfr2, Fhit, Flcn, Folr1, Foxm1, Foxo3, Fyn,
Gabbr1, Gabbr2, Gabra1, Gabrg2, Gal, Gast, Gata1, Gclm, Ghsr, Gnai2, Gnao1, Gnaz, Gpbar1, Gpr37, Gpr55, Gria2, Grik4, Grin1, Grin2b, Grk2, Grm7, Grm8, Gsta3, Gstm1, Hgfac,
Hif1a, Hint1, Hip1, Htr2c, Htr7, Htra2, Htt, Hyou1, Ifnar1, Ifnar2, Ifngr1, Ikbkg, Il10, Il12a, Il12b, Il17a, Il22, Il23a, Il33, Il4, Il6st, Imacq, Ing4, Insr, Ip6k2,
Irf1, Ivns1abp, Jun, Kalrn, Kcna5, Kcne3, Kcnk2, Kcnq3, Keap1, Kif26a, Kit, Klf5, Klk8, Kras, Lrrk2, Ltb, Lynx1, Maob, Map3k5, Map3k6, Mapk10, Mapk14, Mapk8, Mapk8ip1, Mapk9,
Mbd4, Mbtps1, Mgll, Mgmt, Mif, Mir144, Mir451a, Mlh1, Mmp12, Mmp7, Mmp9, Mpg, Mpo, Msh2, Mt1, Mtf1, Mus81, Mxi1, Myd88, Myh11, Myh6, Nacc1, Naip1, Nalcn, Ncoa3,
Ncor2, Nfe2l2, Nherf1, Nit1, Nod2, Nos1, Nos3, Npas4, Nppc, Npsr1, Npy1r, Npy2r, Nr1i2, Nr1i3, Nr3c1, Nr4a2, Nras, Nrg1, Nts, Oprd1, Oprm1, P2ry13, Paqr3, Park7, Parp1,
Pas1c, Pas5b, Pas7, Pas8, Pctm, Pcts, Pdc, Pdgfrb, Peli1, Penk-rs, Pla2g4a, Plau, Plce1, Plcl1, Plg, Pms2, Pnpla6, Pomc, Pon1, Ppard, Pparg, Ppp1r1b, Ppp1r9b, Prf1, Mbp,
Prima1, Prkar1a, Prkch, Prkcq, Prkdc, Psen1, Ptf1a, Ptger1, Ptger3, Ptgs1, Ptgs2, Ptk2, Ptprt, Ptprv, Pvr, Rad52, Rad54b, Rae1, Ranbp2, Rarg, Rassf1, Rassf5, Rela, Rhob, Ryr2,
S1pr1, Sdc4, Setd7, Spp1, Ski, Skil, Slc12a3, Slc17a6, Slc18a2, Slc19a1, Slc1a3, Slc22a6, Slc26a1, Slc4a1, Slc4a8, Slc5a7, Slc6a2, Slc6a3, Slc7a11, Slco1b2, Smad2, Smad3, Snca, Sncg, Socs1,
Sod1, Sod2, Sostdc1, Sphk2, Srr, Stat1, Stk11, Surf1, Taar1, Tacr1, Taf4, Tcra-J, Tdp1, Tert, Tfam, Tgfbi, Tgfbr2, Tgm2, Thbs2, Thra, Tlr2, Tlr5, Tmbim6, Tnfrsf10b, Tnfrsf1a,
Tnfsf10, Tpmt, Tradd, Trex2, Trp53, Trp53inp1, Trp73, Trpa1, Trpv1, Tsc1, Tslp, Txnip, Tyrobp, Uaca, Ucp1, Upp1, Utrn, Vav2, Vdr, Vhl, Wnk1, Wwox, Xpa, Zfp148, Zit1
